Organism: Mus musculus
Source: Enrichr library Allen Brain Atlas
Set type: genes expressed above or below the brain average in a brain structure
Resource: http://www.brain-map.org/

Up-regulated or higher (301):
Actn2, Adcy9, Adgrg6, Adgrv1, Ahnak, Aldh1a1, Mak, Amn, Ankrd34c, Ap1s3, Aqp1, Aqp7, Arl1, Arr3, Art3, Asprv1, Atm, Atp12a, Barx1, Bcl2l15, Birc7, Bms1, Borcs5, C10ORF128, C16ORF92,
C2cd3, C6ORF120, C9ORF152, Casz1, Cblc, Ccdc60, Ccl20, Ccn5, Ccr1, Cdc14b, Cdc37, Cdh24, Cdkn2a, Chrnb3, Cldn10, Clec16a, Clptm1l, Clu, Col19a1, Col4a4, Colec11, Commd5, Cops8, Coq10a, Cpa3,
Cpa6, Cpeb3, Cpne4, Cpt1c, Csrp1, Cyb5b, CYP2C9, Dcx, Ddc, Ddt, Dennd1b, Depdc1b, Diaph1, Dio2, Dph1, Dpy19l4, Duox1, Dytn, Ehf, Eif3k, Eif5a, Elf2, Eny2, Ercc4, Ergic1,
F2r, Fabp4, Fbrsl1, Fbxl21, Flad1, Fli1, Foxg1, Foxr1, Fpr2, Frat2, Frem1, Gal3st4, Galnt17, Gc, Gbe1, Gcat, Gdap2, Gen1, Gigyf2, Gk, Gna14, Golga7, Gpc5, Gpha2, Grk6,
Gsdma, Gstm4, Gtf2a1l, Gtf2h4, Gucy2c, Habp2, Hepacam, Hgsnat, Hif1an, Hnf4g, Hsf5, Htr3a, Hydin, Icos, Ifna4, Il12a, Il5, Inmt, Ints4, Irf2, Isl2, Itga1, Itgb7, Itgbl1, Kcne3,
Kcnq5, Kdm4d, KIAA0825, KIAA1804, Kirrel1, Klhl1, Klhl36, Kprp, Krt16, Krt27, Krt31, Lca5l, Lgals4, Lix1, Lsamp, Lyzl1, Marchf9, Mea1, Med4, Mepe, Mex3d, Mindy3, Mmrn1, Mrpl44, Mrps34,
Msrb3, Mynn, Myo5b, Nck1, Nfyc, Nhlrc3, Nos2, Nrap, Nrp1, Nsmce3, Nsmce4a, Ntpcr, Ntsr1, Obscn, Oma1, OR3A3, Or52b4, Or52h1, Or5a1, Or6a2, P4ha2, Papola, Pbx3, Pcsk4, Pfkfb2,
Phgdh, Pip4p2, Piwil4, Pkp2, Pla2g4f, Plagl1, Plb1, Pms1, Pom121l2, Pop5, Pou4f3, Ppat, Ppif, Ppig, Ppil3, Ppp1r16a, Pqbp1, Prmt7, Prrt4, Pthlh, Pycr2, Rab38, Rag1, Rapgef6, Rbbp7,
Rbm3, Rbm39, Rcan3, Rchy1, Retsat, Rgr, Rhcg, Rilp, Rln3, Rmnd1, Rnase12, Rpgr, Rpl11, Rpp25, Rsl24d1, S100a1, S100a3, S100g, Samd4, Scyl3, Sema4b, Septin14, Serpinc1, Wbp4, Sfswap,
Sh3bp5, Shisa2, Skap2, Slc22a13, Slc4a7, Slc6a3, Slc71a2, Slc7a7, Smndc1, Socs4, Sp7, Spata19, Spats2l, Spem1, Spg7, Srgap1, St18, Stc2, Stk4, Sycp1, Sypl2, Taf1a, Tbc1d21, Tbc1d22a, TCTE3,
Terb1, Tesmin, Tet3, Tgfb1i1, Th, Thbs3, Thoc1, Thpo, Thsd4, Timm8a1, Tiprl, TMEM110-MUSTN1, Tmem132c, Tmem82, Tmprss11e, Tnfrsf14, Tor1b, Tpd52l1, Tra2b, Trabd, Trpa1, Tsen2, Tspan6, Tspo2, Ttc21b,
Ttc23l, Txk, Txndc8, Tyk2, Ube2g2, Ube2i, Ugt1a1, Urod, Utp11, Vamp7, Blm, Vwde, Wdr38, Wnt7a, Wnt7b, Xcr1, Ywhaq, Zcchc17, Zfp287, Zfp41, Zfp467, Zfp560, Zfp786, Zmat1, ZNF416,
Zp3

Down-regulated or lower (300):
Uba1, Lep, Pde1c, Rpgrip1l, Zpbp, Hspa12b, Morn1, Mmp7, Alpk2, Psmb9, Fst, Slc25a43, LOC730159, Ppih, Hoxc6, Arsj, Gsto2, Mab21l1, KIAA0101, Prr9, Slfnl1, C17ORF53, Cyp26b1, Wbp2nl, Epyc,
Srd5a1, Il2ra, LOC101929327, C9ORF131, Yars2, ZNF384, C12ORF71, Sh2d1b1, Tatdn3, Grm6, Rps6ka6, Veph1, Rhbdl3, Notch4, Aldh1l2, C16ORF96, Fgf23, Serpina5, Gli1, Umod, Ss18, Sele, Itfg2, C16ORF95, C1ORF50,
Pilra, Chpt1, Il7, Prr11, Pold1, ZNF502, Or1d2, Penk, Gadd45b, Sall3, Sycn, Rsad2, Folr2, Cebpg, ZNF395, Sema3a, Ffar2, Tmprss11f, Avpr1a, Kcp, Scn7a, Alkbh3, Stag2, Ms4a13, Gstcd,
Nubp2, Pkd1l3, Rab33a, Birc3, Ar, C10ORF71, C17ORF74, C1ORF52, Susd2, Tekt4, Adamts5, Mapk12, Ftmt, Med18, Trim7, Chsy3, Rpl30, Mier2, Trim10, C1ORF210, Bet1, LOC102288414, Micall2, Tmem132d, Chrna2,
B3gnt7, Akr1b10, Strc, Ceacam19, Phox2a, Trp53i13, Tent5b, Tshr, Vsig10l, Pik3cg, Adra2a, LOC100506944, Tspan11, Prmt6, Snrnp35, Pstpip1, Dmrta1, Fscn3, Pax7, Dock7, Fbxo17, Rpl3l, Bbox1, Pilrb1, Gucy1b1,
Art5, Arsk, Prok2, Omp, Dach1, Oas2, Usp50, Fam117a, Bmp8a, Mael, Pld1, Adamts18, Gfra3, Snapc2, Srd5a3, Grm2, C10ORF107, LOC101928991, Scn3a, Rlbp1, Cyb5rl, Bpifc, Adm, Rad1, Hacl1,
Tmem225, Ebf2, Spmap2, Tm7sf2, Acadm, Krt1, Psmg2, Hpcal1, Or51a7, Hmbs, Pold4, Zbtb6, Vangl2, Tmprss7, Sec22a, Tssk4, Mogat2, Nsun6, Pygl, Cpne3, Noto, Syce1, Slc61a1, Psip1, Cpt1a,
Slc24a4, Kntc1, Actbl2, Foxd4, Rnf213, Spag11b, C16ORF54, Lrtm1, Vegfd, Hectd3, Gp9, Limk1, Apoh, C9ORF116, Psmd8, Gpr6, Mcm3, Adora3, Myh14, Lgals3, Gpr156, Tas2r138, Ifit1, Asb15, Rsbn1l,
Maob, Hmcn1, Ift27, Rhbdd1, Agap1, Slc25a32, Klkb1, Pou5f2, Agtrap, Hcn4, Grem1, Skap1, Abcb7, Slc25a15, Syt10, Fsd2, Clec1b, Hck, Epgn, Hoxb13, Dlx4, Tceal7, Podnl1, Wnt3, Taok2,
Thada, Pcca, Ogg1, Vhl, Cox18, Krt14, Eid2b, Pkd2l2, Cdk2ap1, Zfp354a, Slc25a45, Gimap4, Cldn4, Tnip3, Lig4, Zfp628, Calr3, Dand5, Slc16a9, Lims1, Bloc1s1, Hhat, Rgsl1, Ubxn7, Csn2,
Zmat5, Rem1, Cib1, Mmp27, Tal2, Isg20, Nhlh1, Banf2, Fam169a, Cthrc1, Fam76a, Upb1, Slc13a1, Lin28b, Hpf1, Hsd17b14, Dach2, Sorcs1, TNFRSF10A, Rnf144a, S100a8, Mxd1, CCL3L3, Hspa13, Rcor2,
Or51i2, Bpi, Sec24c, Rgs18, TAS2R41, Pcbd2, Tmem171, Cyth2, Fcrla, Alppl2, Igf1, Crybg2, Ehd2, Plcb2, Socs3, Metap1, Slc22a15, Mthfd2l, Mnx1, Bsx, Zbtb24, Kcnmb1, Mlana, Ttc29, Ctxn2

Gene list: Lateral terminal nucleus of the accessory optic tract
